# ADA

Organism: Homo sapiens
Source: miEAA, NPInter mature

microRNAs (8):
hsa-miR-127-5p, hsa-miR-183-3p, hsa-miR-202-3p, hsa-miR-28-3p, hsa-miR-3139, hsa-miR-3529-5p, hsa-miR-4304, hsa-miR-708-3p
